Organism: Homo sapiens
Source: Harmonizome dataset GO Biological Process Annotations 2023
Set type: biological process
Association: gene-biological process associations from curated gene annotations
Measurement: association by literature curation

Genes (53):
- CRHBP (corticotropin releasing hormone binding protein)
- CCL5 (C-C motif chemokine ligand 5)
- FGG (fibrinogen gamma chain)
- UQCC2 (ubiquinol-cytochrome c reductase complex assembly factor 2)
- SLC8B1 (solute carrier family 8 member B1)
- GCK (glucokinase)
- TFAP2B (transcription factor AP-2 beta)
- RASL10B (RAS like family 10 member B)
- FGA (fibrinogen alpha chain)
- FFAR3 (free fatty acid receptor 3)
- STX1A (syntaxin 1A)
- EIPR1 (EARP complex and GARP complex interacting protein 1)
- HTR2C (5-hydroxytryptamine receptor 2C)
- IL6 (interleukin 6)
- CELA2A (chymotrypsin like elastase 2A)
- INS (insulin)
- CLOCK (clock circadian regulator)
- PPP3CB (protein phosphatase 3 catalytic subunit beta)
- HADHA (hydroxyacyl-CoA dehydrogenase trifunctional multienzyme complex subunit alpha)
- ENSA (endosulfine alpha)
- SSTR5 (somatostatin receptor 5)
- NOS2 (nitric oxide synthase 2)
- SYT7 (synaptotagmin 7)
- ADCY8 (adenylate cyclase 8)
- HFE (homeostatic iron regulator)
- HNF4A (hepatocyte nuclear factor 4 alpha)
- ALOX5 (arachidonate 5-lipoxygenase)
- TFR2 (transferrin receptor 2)
- SNAP25 (synaptosome associated protein 25)
- GCG (glucagon)
- FGB (fibrinogen beta chain)
- ILDR1 (immunoglobulin like domain containing receptor 1)
- PASK (PAS domain containing serine/threonine kinase)
- IFNG (interferon gamma)
- BMAL1 (basic helix-loop-helix ARNT like 1)
- PER2 (period circadian regulator 2)
- GIP (gastric inhibitory polypeptide)
- KCNA5 (potassium voltage-gated channel subfamily A member 5)
- IL1B (interleukin 1 beta)
- SLC25A22 (solute carrier family 25 member 22)
- RFX6 (regulatory factor X6)
- GIPR (gastric inhibitory polypeptide receptor)
- PAX8 (paired box 8)
- GRP (gastrin releasing peptide)
- RFX3 (regulatory factor X3)
- TNF (tumor necrosis factor)
- CHD7 (chromodomain helicase DNA binding protein 7)
- KCNJ11 (potassium inwardly rectifying channel subfamily J member 11)
- NEUROD1 (neuronal differentiation 1)
- MTNR1B (melatonin receptor 1B)
- G6PC2 (glucose-6-phosphatase catalytic subunit 2)
- FFAR2 (free fatty acid receptor 2)
- PICK1 (protein interacting with PRKCA 1)

Set: regulation of peptide hormone secretion
Any process that modulates the rate, frequency, or extent of the regulated release of a peptide hormone from secretory granules. (Gene Ontology, GO_0090276)
Link: http://amigo.geneontology.org/amigo/term/GO_0090276
